# Increased Erythroid Progenitor Cell Number MP:0003135

Organism: Mus musculus
Source: Enrichr library MGI Mammalian Phenotype Level 4 2024
Set type: genes associated with a phenotype
Resource: http://www.informatics.jax.org/

Genes (45):
Ahsp, Ank1, Arid4a, Atp4a, Ccne1, Cebpa, Dck, Epor, Epo, Fbxo7, Gata1, Gata2, Ggct, Hbb, Il2rb, Jak2, Jam3, Kit, Klf13, Kmt2a, Lcn2, Lyn, Med30, Mir144, Mir451a,
Ncor2, Nmnat3, Oprm1, Pklr, Prkab1, Ptpn6, Sac3d1, Sh2b3, Sin3b, Smap1, Spta1, Steap3, Tcim, Tet2, THUMPD3-AS1, Tmcc2, Tmpo, Vhl, Xpo7, Zfpm1
